# cell leading edge

Organism: Homo sapiens
Source: Harmonizome dataset COMPARTMENTS Curated Protein Localization Evidence Scores
Set type: cellular component
Association: protein-cellular component associations by integrating evidence from manual literature curation
Measurement: association by literature curation

The area of a motile cell closest to the direction of movement. (Gene Ontology, GO_0031252)

Genes (279):
SNX9, SH3RF1, PKN2, FERMT1, MCC, S100A6, WWC1, PARD6A, RAB3IP, SLC39A6, CORO1A, WASF2, NF2, NME2, NME1, NME1-NME2, CDC42, MACF1, SNX5, SNAP25, C2CD5, RAC1, INPP5K, INPP5J, KIF18A,
PTK6, JMY, CIB1, PLEKHH2, NHS, TSC1, RIGI, SH3YL1, RAC3, RAC2, ITGB1BP1, MYLK, SNTG1, SSH1, DGKZ, CLASP2, ARHGEF2, PPP1R9B, PDE4A, PTK2B, SRGAP2, SRGAP3, PALLD, PLEK2, MTMR14,
S100B, MTSS1, CDC42BPG, AMOT, VASP, MYO5A, PARVB, PIP5K1A, PIP5K1C, MYH9, STMN2, DPP4, RPS3, MYO6, FAP, IFIT5, PTPRK, PTPRM, CD2AP, BCAR1, CCDC88A, ADGRE2, INPPL1, PDE9A, ARF6,
CLIP1, PODXL, SCIMP, PLEKHA1, CDK6, SCYL3, AMPH, WASHC1, PAK1, PLCG1, SYNE1, AIF1, CXCR4, ABLIM3, ABLIM1, EZR, ANTXR1, BAIAP2, BMX, NHERF1, CLRN1, TESC, SCRIB, SYNE2, ITGB4,
S100A11, ITGB3, ITGB1, EPHA2, SWAP70, APC, ASAP3, DST, SPATA13, ARHGAP44, DAG1, DIAPH1, ITGAV, APBB1, ITSN1, MEFV, ABI2, ABI3, PTPN13, NEDD9, ABI1, KANK1, VIL1, MTM1, FGD6,
APBB2, FGD1, AKT2, FGD2, EVL, CNTNAP2, FGD3, EPS8, ROBO2, EPS8L2, SH3BGRL3, ARHGEF7, FGD5, CORO1B, EPS8L1, SHISA9, RAB13, ARPIN, MYADM, FGD4, TPM1, PLEK, ARAP3, AAK1, ARFIP2,
PACSIN1, CYFIP1, CDC42BPA, BCAS3, CDC42BPB, LAMP5, CARMIL1, PHACTR4, PLXND1, ITGA5, ARHGEF6, PXN, ALS2, RHOA, HDAC6, PLEKHG5, PTPRO, DBNL, APC2, ARF4, DPYSL3, ROCK1, PDPN, PKD2, RINL,
SGCE, CTTN, GPER1, TIRAP, COBL, FZD1, SPTBN1, FZD2, LAYN, TRPV4, CTNNB1, FZD3, ABCA7, TLN1, TWF2, LCP1, GABRG2, FZD6, FZD7, HAX1, TACR3, SH2B2, KCNC3, ARPC3, ARPC2,
PRKCZ, GSN, ILK, CYTH3, SSX2IP, ANK1, PAFAH1B1, TLN2, GABARAPL1, WASL, RASA1, PLA2G4F, TWF1, NDEL1, SLC1A2, EPB41L5, EPB41L3, KCNJ11, CTNND1, CDH2, PARVA, CDC37, DYSF, CAPZB, ANXA2,
NCKAP1, IQGAP1, MAPK8IP3, TRPM7, CDKL5, FRMD4B, CDK5, PRKCI, KCNB1, AMOTL1, WASF1, ATF4, PALM, CIT, ENAH, ADORA1, ACTR3, FGR, AJUBA, ROBO1, WASF3, PDLIM7, OPRD1, KDF1, RAB5A,
ARHGAP31, GRIA1, ABL1, SRA1, YWHAZ, CFL1, CTNNA1, CTNNA3, GRIN1, TNFRSF12A, DOCK8, GAS7, ARHGAP1, ITGA8, BSPRY, MYO9B, PIK3CA, DCTN1, VIM, MCF2L, ATP6V1B2, CTNNA2, PTK2, ITGB5, MYO1D,
RAPH1, TUBG1, RDX, FAT1
